# NSC-677438

Organism: Homo sapiens
Source: DGIdb

Targets (6):
- APOBEC3G (apolipoprotein B mRNA editing enzyme catalytic subunit 3G): DTC
- GLS (glutaminase): DTC
- KDM4A (lysine demethylase 4A): DTC
- PLK1 (polo like kinase 1): DTC
- VDR (vitamin D receptor): DTC
- WRN (WRN RecQ like helicase): DTC
